Organism: Homo sapiens
Source: CellMarker 2.0
Tissue: Breast
Condition: Triple-negative breast cancer

Marker genes (4):
- POU5F1 (POU class 5 homeobox 1): reported as OCT4; experiment (PMID 31904506)
- NANOG (Nanog homeobox): experiment (PMID 31904506)
- NOTCH2 (notch receptor 2): experiment (PMID 31904506)
- KLF4 (KLF transcription factor 4): experiment (PMID 31904506)

Cell type: Stem cell, Breast, Triple-negative breast cancer
Cell Ontology: CL:0000034
Papers: Long non-coding RNA CCAT2 promotes oncogenesis in triple-negative breast cancer by regulating stemness of cancer cells. Pharmacological research 2020 (PMID 31904506)
